Organism: Homo sapiens
Source: Rat Genome Database disease ontology annotations
Evidence codes: EXP inferred from experiment; IAGP association of genotype and phenotype; IDA direct assay; IEP expression pattern; IMP mutant phenotype; ISO sequence orthology; ISS sequence or structural similarity; TAS traceable author statement

Genes annotated directly (90):
- ABCB1 (ATP binding cassette subfamily B member 1): EXP from CTD PMID:8761367
- ALK (ALK receptor tyrosine kinase): EXP from CTD PMID:20576349; IAGP from ClinVar; IAGP from ClinVar PMID:18923523
- ALOX5AP (arachidonate 5-lipoxygenase activating protein): IEP PMID:18591367
- ARID1A (AT-rich interaction domain 1A): EXP from CTD PMID:23202128; IAGP PMID:23202128
- ARID1B (AT-rich interaction domain 1B): EXP from CTD PMID:23202128; IAGP PMID:23202128
- ATRX (ATRX chromatin remodeler): EXP from CTD PMID:23334666; IAGP from ClinVar PMID:22416102; IAGP from ClinVar PMID:35101336
- AURKA (aurora kinase A): EXP from CTD PMID:22588779
- BARD1 (BRCA1 associated RING domain 1): EXP from CTD PMID:19412175
- BCHE (butyrylcholinesterase): EXP from CTD PMID:2317787
- BIRC2 (baculoviral IAP repeat containing 2): EXP from CTD PMID:34626302
- BIRC3 (baculoviral IAP repeat containing 3): EXP from CTD PMID:34626302
- BRAF (B-Raf proto-oncogene, serine/threonine kinase): IAGP from ClinVar PMID:12068308
- CD44 (CD44 molecule (IN blood group)): EXP from CTD PMID:34626302
- CD55 (CD55 molecule (Cromer blood group)): ISO PMID:10850450
- CDKN2A (cyclin dependent kinase inhibitor 2A): EXP from CTD PMID:15814359 | treatment, IDA PMID:24714808
- CHAF1A (chromatin assembly factor 1 subunit A): IMP PMID:24335960 | disease progression, IEP PMID:24335960
- CHD5 (chromodomain helicase DNA binding protein 5): EXP from CTD PMID:26121086
- CHD6 (chromodomain helicase DNA binding protein 6): EXP from CTD PMID:18577749
- CHEK2 (checkpoint kinase 2): EXP from CTD PMID:23334666
- CREBBP (CREB binding lysine acetyltransferase): IAGP from ClinVar PMID:23334666
- DBH (dopamine beta-hydroxylase): EXP from CTD PMID:25174395
- DDX3X (DEAD-box helicase 3 X-linked): IAGP from ClinVar PMID:21779027
- DICER1 (dicer 1, ribonuclease III): IAGP from ClinVar PMID:22367537
- DOCK8 (dedicator of cytokinesis 8): EXP from CTD PMID:26121086
- ESR1 (estrogen receptor 1): EXP from CTD PMID:27366082
- FGFR1 (fibroblast growth factor receptor 1): IAGP from ClinVar PMID:27993330
- FGFR3 (fibroblast growth factor receptor 3): IAGP from ClinVar PMID:28492532
- GATA3 (GATA binding protein 3): EXP from CTD PMID:30127528
- GNAS (GNAS complex locus): EXP from CTD PMID:20862257
- H3C3 (H3 clustered histone 3): IAGP from ClinVar PMID:23539183
- HACE1 (HECT domain and ankyrin repeat containing E3 ubiquitin protein ligase 1): EXP from CTD PMID:22941191
- HAND2 (heart and neural crest derivatives expressed 2): EXP from CTD PMID:30127528
- HGF (hepatocyte growth factor): EXP from CTD PMID:16051641
- HRAS (HRas proto-oncogene, GTPase): EXP from CTD PMID:15814359
- IFNB1 (interferon beta 1): EXP from CTD PMID:16115947
- IGF1R (insulin like growth factor 1 receptor): IMP PMID:17121898
- IGF2BP1 (insulin like growth factor 2 mRNA binding protein 1): EXP from CTD PMID:37246217
- IL18 (interleukin 18): susceptibility, ISO PMID:16428511
- IL1B (interleukin 1 beta): EXP from CTD PMID:34626302
- ISL1 (ISL LIM homeobox 1): EXP from CTD PMID:30127528
- KIF1B (kinesin family member 1B): EXP from CTD; IAGP from ClinVar; IAGP from OMIM; 5 more
- KRAS (KRas proto-oncogene, GTPase): EXP from CTD PMID:26121086; IAGP from ClinVar PMID:15696205; IAGP from ClinVar PMID:20147967
- LIN28B (lin-28 RNA binding posttranscriptional regulator B): EXP from CTD PMID:22941191; ISS from MouseDO
- LMO1 (LIM domain only 1): IAGP from ClinVar PMID:26560027
- MAX (MYC associated transcriptional regulator X): IAGP from ClinVar PMID:11031250
- MEN1 (menin 1): IAGP from ClinVar PMID:25741868
- MET (MET proto-oncogene, receptor tyrosine kinase): EXP from CTD PMID:16051641; IAGP from ClinVar
- MIPEP (mitochondrial intermediate peptidase): IAGP from ClinVar PMID:25741868
- MMP9 (matrix metallopeptidase 9): EXP from CTD PMID:34626302
- MT-CO2 (mitochondrially encoded cytochrome c oxidase II): EXP from CTD PMID:15492235
- MTFP1 (mitochondrial fission process 1): severity, IEP PMID:27765905
- MYB (MYB proto-oncogene, transcription factor): EXP from CTD PMID:34626302
- MYC (MYC proto-oncogene, bHLH transcription factor): EXP from CTD PMID:34626302
- MYCN (MYCN proto-oncogene, bHLH transcription factor): EXP from CTD PMID:16051641
- NKAIN2 (sodium/potassium transporting ATPase interacting 2): severity, IEP PMID:24205241
- NME1 (NME/NM23 nucleoside diphosphate kinase 1): IAGP PMID:8047138
- NNAT (neuronatin): EXP from CTD PMID:17762496
- NODAL (nodal growth differentiation factor): IEP PMID:30985990
- NRAS (NRAS proto-oncogene, GTPase): EXP from CTD PMID:23334666; IAGP from ClinVar PMID:10821536; IAGP from ClinVar PMID:23334666
- NSD1 (nuclear receptor binding SET domain protein 1): severity, IAGP PMID:20018718
- NT5E (5'-nucleotidase ecto): EXP from CTD PMID:34773529
- NTRK1 (neurotrophic receptor tyrosine kinase 1): EXP from CTD PMID:16989911 | disease progression, IEP PMID:8433391
- NTRK2 (neurotrophic receptor tyrosine kinase 2): EXP from CTD PMID:16051641; IAGP from ClinVar
- PAK4 (p21 (RAC1) activated kinase 4): EXP from CTD PMID:29048629
- PECAM1 (platelet and endothelial cell adhesion molecule 1): IDA PMID:22174364
- PHOX2B (paired like homeobox 2B): EXP from CTD PMID:25174395; IAGP from ClinVar PMID:15516980; IAGP from ClinVar PMID:27993330 | exacerbates, IMP PMID:26840262
- PIK3CA (phosphatidylinositol-4,5-bisphosphate 3-kinase catalytic subunit alpha): IAGP from ClinVar PMID:15016963; IAGP from ClinVar PMID:16822308
- PIK3R1 (phosphoinositide-3-kinase regulatory subunit 1): IAGP from ClinVar PMID:16822308
- PINK1 (PTEN induced kinase 1): EXP from CTD PMID:23334666
- PRAME (PRAME nuclear receptor transcriptional regulator): severity, IEP PMID:15240516
- PSMD14 (proteasome 26S subunit, non-ATPase 14): EXP from CTD PMID:30871063
- PTCH1 (patched 1): IAGP from ClinVar PMID:25741868
- PTPN11 (protein tyrosine phosphatase non-receptor type 11): EXP from CTD PMID:23334666
- PTPN14 (protein tyrosine phosphatase non-receptor type 14): EXP from CTD PMID:26121086
- RASSF1 (Ras association domain family member 1): TAS PMID:12222680; TAS PMID:17325427
- RASSF5 (Ras association domain family member 5): EXP from CTD PMID:18452173
- RELA (RELA proto-oncogene, NF-kB subunit): EXP from CTD PMID:34626302
- SCNN1A (sodium channel epithelial 1 subunit alpha): disease progression, IEP PMID:21314941
- SEMA3B (semaphorin 3B): EXP from CTD PMID:17452250
- SMARCA4 (SWI/SNF related BAF chromatin remodeling complex subunit ATPase 4): IAGP from ClinVar PMID:25741868; IAGP from ClinVar PMID:27993330
- SNRPE (small nuclear ribonucleoprotein polypeptide E): severity, IEP PMID:17075126
- TBX2 (T-box transcription factor 2): EXP from CTD PMID:30127528
- TERT (telomerase reverse transcriptase): EXP from CTD PMID:26523776; IAGP from ClinVar PMID:23348503
- TH (tyrosine hydroxylase): EXP from CTD PMID:25174395
- TNF (tumor necrosis factor): EXP from CTD PMID:34626302
- TNFSF10 (TNF superfamily member 10): EXP from CTD PMID:16820965
- TP53 (tumor protein p53): ISO from CTD PMID:15814359
- TSC1 (TSC complex subunit 1): IAGP from ClinVar PMID:25741868
- YAP1 (Yes1 associated transcriptional regulator): EXP from CTD PMID:26121086
- ZFX (zinc finger protein X-linked): IAGP from ClinVar PMID:25741868

Genes annotated directly: IAGP from ClinVar (5):
- MAP2K4 (mitogen-activated protein kinase kinase 4)
- MAP2K7 (mitogen-activated protein kinase kinase 7)
- TSC2 (TSC complex subunit 2)
- PHF6 (PHD finger protein 6)
- RBM15 (RNA binding motif protein 15)

Shown not to apply (1):
- TP73 (tumor protein p73): no association, IAGP PMID:9288759

Further genes annotated to more specific terms (3):
- AKT3 (AKT serine/threonine kinase 3)
- DIS3 (DIS3 exosome endoribonuclease and 3'-5' exoribonuclease)
- HIF1A (hypoxia inducible factor 1 subunit alpha)

Disease: neuroblastoma
An autonomic nervous system neoplasm that derives from immature nerve cells.
Identifier: DOID:769
Synonyms: neuroblastomas
Parent terms: is a autonomic nervous system neoplasm; is a Primitive Peripheral Neuroectodermal Tumors; is a Neuroblastic Tumor
Child terms with annotated genes: central nervous system neuroblastoma (2); olfactory neuroblastoma (1); ganglioneuroblastoma (3); Neuroblastoma 2 (1); Megalencephaly-Polydactyly Syndrome (1); Neuroblastoma 3 (1)
